mitotic spindle midzone
Aspergillus nidulans FGSC A4, Gene Ontology annotations

The area in the center of the anaphase spindle consisting of microtubules, microtubule bundling factors and kinesin motors where the spindle microtubules from opposite poles overlap in an antiparallel manner.

Identifier: GO:1990023
Parent terms: is a spindle midzone; part of mitotic spindle
Aspect: cellular component
Evidence codes: IBA biological aspect of ancestor; IEA electronic annotation

Genes annotated directly: is active in, IEA (5):
- cdcA (phosphoprotein phosphatase CDC14)
- ANIA_00906 (karyopherin beta)
- rpn8 (proteasome regulatory particle lid subunit RPN8)
- ANIA_05815 (aurora family serine/threonine-protein kinase)
- ANIA_00926 (karyopherin-beta family protein kapC)

Genes annotated directly: is active in, IBA (4):
ANIA_02128, kipB, ANIA_01398, stu1
